Compound: Deferasirox
Species: Homo sapiens
Database: DSigDB
Evidence: text mining of abstracts

Genes named with it (7):
- ALB (albumin): PMID 21332704, 21439361, 23878481, 24803998, 24368854
- CASP3 (caspase 3): PMID 20229123, 21439361, 23020673, 21711425, 21575921, 23074173
- CYREN (cell cycle regulator of NHEJ): PMID 21752315, 21322780, 23151373, 23745776, 21190261, 20712801
- F3 (coagulation factor III, tissue factor): PMID 23590671, 20524813, 22165674, 24241495, 23074173, 20801540
- HBB (hemoglobin subunit beta): PMID 22374528, 21554401, 24850456, 23154600, 23585526, 21185078
- HFE (homeostatic iron regulator): PMID 23887830, 21266801, 21659727, 22395570, 22395570, 20814896
- SIL1 (SIL1 nucleotide exchange factor): PMID 20712782, 21705992, 22691893, 23026844, 20007138
